Organism: Homo sapiens
Source: Harmonizome dataset GDSC Cell Line Gene Expression Profiles
Set type: cell line
Association: gene-cell line associations by differential expression of gene across cell lines
Measurement: gene expression by microarray

High expression (158):
STAT2 MMP13 CHMP5 PRPF4 OTUD4 TRIM32 HOXC13 MICALL1 KAT5 FBXW2 PEX13 TAF1D ATXN10 PICALM MTMR2 ITGB6 PLD1 HACD2 AGPS OAS2 TRAFD1 GRIN2A LUZP1 GSC2 SLC31A2
EED SOHLH2 TNFAIP2 CYB5R1 SLC29A3 ZNRD2 PANX1 ADGRA3 ASCC2 CDK9 MEAK7 SF3B2 COL17A1 PRKCI FBXO34 OPN3 OASL ANOS1 OAS3 GPBP1L1 GSK3B RNF19B TMEM126B GRID2 MRE11
PAAF1 IFIT2 DHX32 N4BP1 ATOH1 ZDHHC7 UBAP1 SERPINB13 GABRP MAGEB2 MTMR1 IVNS1ABP MGC4859 PALB2 YWHAH UMPS SAMD9 MYO1B COX10 RRAGA PITPNB RAB11B ELSPBP1 IFIT1 BIRC2
HOXA1 PKP2 ATF6B ATOSB NUDT2 SUSD6 CDH3 SLC66A3 ABHD4 OR12D3 LHX5 SLC39A2 PSMD5 TP53TG1 BMP3 SHB PTBP3 PITPNM1 PTH SLC1A3 DDX47 STON1 IVL UBE2H KRT84
REL HERC5 KRT15 PSME4 ADSS2 TPST2 CDA PLSCR1 PSTPIP2 POLD3 PEX26 FAM149B1 EFCAB14 CDH5 CDC37L1 DHX58 DLK2 ZFC3H1 NRIP1 SKIL MRTFA USP25 MS4A4A TOMM22 BMAL2
MR1 SPATS2L TSG101 IRF6 MOCS3 CNN2 BMP2 GPR87 DCAF10 OMP MARK3 ENDOD1 LIMA1 NCOA4 PDE6A SEMA6C CCN5 TRIM31 INPP4B CCNL1 KIR2DL1 CCL25 IFIT3 NT5C2 IFI44
SPRY4 BIK HBE1 ATP8B3 REG3A LHX1 DENND4C HCAR3

Low expression (200):
ZNF248, SKP1, ZBTB24, NCKIPSD, KCTD7, MRPL22, TIGD6, LARP1, RSAD1, ID4, MICOS10P1, UBE2B, TYW1, CDKL3, IBTK, PPCDC, MAP3K12, CAMLG, FBXW10B, APBB3, ATP7B, UQCRB, SLC2A3P1, PRKX, MSTO1,
UQCRQ, GNRHR, PHYH, EIF1AX, MAN2A2, WIPF1, NDUFS6, MBD5, ARMC7, PRPF31, TOMM40, SLCO4A1, PIGZ, PCYT2, SETD1B, PLEKHO2, LAS1L, ATP6V0E2, DEPTOR, TNFSF4, OMD, SUGP2, BRF1, NPM1, SLC1A7,
KCTD13, SEC24A, MAP3K15, HSPA8, MEGF8, ATP5MG, TIMM17A, NDUFB11, SAR1B, TUT1, SEC61A2, PHIP, HNRNPA0, NCAPD3, MST1L, NSUN7, DOCK4, NOP56, COX5A, RAB33A, ZNF180, HLA-DMB, AUP1, HSPA9, HDAC4,
CNR1, RNPEPL1, DCK, PQBP1, SNTG1, PDZRN3, BICRA, CHPT1, MIPEP, MACROH2A1, FCGR2A, IRAK1BP1, SNRNP70, GADD45GIP1, COX7C, SOD1, ERN2, COX6C, PIP4K2A, MTDH, AGO2, UXT, H4C6, PKNOX1, TNFRSF9,
RAD54L2, NUDT13, STX2, XYLB, TCL6, SYNCRIP, MPC1, FBXL6, ATP11A, HSD17B14, LARGE1, TIMM9, ATP6AP2, MERTK, ATP5MC1, RABGEF1, SLC17A7, CDH6, COL8A1, DEGS1, SASH1, CAPN3, SRA1, L2HGDH, ERC1,
SYT11, PTPRD, ST7L, ZFX, DENND2A, PANK3, HIGD2A, B4GALT3, PPP1R26, STIMATE, AARSD1, AGT, MAN2C1, GP5, NPFFR1, SMPDL3A, PDGFRL, SAE1, SLC5A5, HSPA4, SIGLEC15, TFPT, PTGFR, APOC1, QPCT,
LRRN3, TUBB2B, CLN6, STMN3, SLC22A14, GRB2, SALL1, LMO2, CYB5A, TTC33, ADAMTSL3, PAQR3, ZNF142, MBD3, MICU2, AP3M2, CLCC1, MYLIP, HABP2, RFPL1S, RPS27L, SORCS3, GRIP2, BRD8, OAZ2,
NDUFA2, HCN4, RNF111, DEDD, LAX1, KLHL18, SYNE1, MAFG, PCMT1, TRIM10, CRY2, PEBP1, SLC25A10, CCNG1, MAGEH1, GRIK1, ADGRL3, RNF25, CD4, TACR1, CDK19, BNC2, DDT, ZBTB44, RBM3

Gene list: KOSC-2
